Vireo latimeri: curated Gene Ontology annotations
Source: UniProt-GOA
Evidence codes: ISS sequence or structural similarity

mitochondrial inner membrane (cellular component, GO:0005743)
- MT-CYB (Cytochrome b): located in, ISS
